Organism: Rattus norvegicus
Source: Rat Genome Database disease ontology annotations
Evidence codes: ISO sequence orthology

Genes annotated directly (9):
- Ackr3 (atypical chemokine receptor 3): disease progression, ISO PMID:16494043
- Cttn (cortactin): disease progression, ISO PMID:29654156
- Cxcr4 (C-X-C motif chemokine receptor 4): disease progression, ISO PMID:16494043
- Kmt2c (lysine methyltransferase 2C): ISO PMID:25633166
- Socs1 (suppressor of cytokine signaling 1): severity, ISO PMID:20164024
- Traf6 (TNF receptor associated factor 6): disease progression, ISO PMID:20164024
- Tsc2 (TSC complex subunit 2): ISO from ClinVar PMID:12235314
- Ubr5 (ubiquitin protein ligase E3 component n-recognin 5): exacerbates, ISO PMID:32468011
- Xrcc1 (X-ray repair cross complementing 1): susceptibility, ISO PMID:24956286; ISO PMID:27808358

Further genes annotated to more specific terms (24):
- Ada (adenosine deaminase)
- Cat (catalase)
- Cdc73 (cell division cycle 73)
- Cdkn1a (cyclin-dependent kinase inhibitor 1A)
- Chd4 (chromodomain helicase DNA binding protein 4)
- Egfr (epidermal growth factor receptor)
- Erbb2 (erb-b2 receptor tyrosine kinase 2)
- Erbb3 (erb-b2 receptor tyrosine kinase 3)
- Erbb4 (erb-b2 receptor tyrosine kinase 4)
- Foxl2 (forkhead box L2)
- Gpx1 (glutathione peroxidase 1)
- Map2k4 (mitogen activated protein kinase kinase 4)
- Mir10a (microRNA 10a)
- Mir136 (microRNA 136)
- Mir21 (microRNA 21)
- Mir31 (microRNA 31)
- Mlh1 (mutL homolog 1)
- Mmp2 (matrix metallopeptidase 2)
- Msh2 (mutS homolog 2)
- Nat2 (N-acetyltransferase 2)
- Plcg1 (phospholipase C, gamma 1)
- Ptger2 (prostaglandin E receptor 2)
- Rela (RELA proto-oncogene, NF-kB subunit)
- Xdh (xanthine dehydrogenase)

Disease: laryngeal carcinoma
A larynx cancer that has material basis in epithelial cells.
Identifier: DOID:2600
Synonyms: carcinoma of larynx
Parent terms: is a larynx cancer; is a carcinoma
Child terms with annotated genes: laryngeal squamous cell carcinoma (26)
